microRNA set: heart looping (GO:0001947)
Species: Homo sapiens
Database: miEAA, GO Annotations indirect mature

microRNAs (697):
hsa-let-7a-5p, hsa-let-7b-5p, hsa-let-7c-5p, hsa-let-7d-5p, hsa-let-7e-5p, hsa-let-7f-2-3p, hsa-let-7f-5p, hsa-let-7g-5p, hsa-let-7i-5p, hsa-miR-1-3p, hsa-miR-101-3p, hsa-miR-103a-3p, hsa-miR-106a-5p, hsa-miR-106b-5p, hsa-miR-10a-5p, hsa-miR-10b-5p, hsa-miR-1185-1-3p, hsa-miR-1185-2-3p, hsa-miR-1200, hsa-miR-1207-5p, hsa-miR-1208, hsa-miR-122-5p, hsa-miR-1224-3p, hsa-miR-1224-5p, hsa-miR-1228-5p,
hsa-miR-1229-3p, hsa-miR-1231, hsa-miR-124-3p, hsa-miR-1253, hsa-miR-125b-5p, hsa-miR-127-5p, hsa-miR-1273h-5p, hsa-miR-1276, hsa-miR-1277-3p, hsa-miR-1277-5p, hsa-miR-1283, hsa-miR-1285-3p, hsa-miR-1287-5p, hsa-miR-129-5p, hsa-miR-1291, hsa-miR-1292-3p, hsa-miR-1294, hsa-miR-1297, hsa-miR-1299, hsa-miR-1306-5p, hsa-miR-130a-3p, hsa-miR-130b-3p, hsa-miR-1321, hsa-miR-133a-3p, hsa-miR-133b,
hsa-miR-134-3p, hsa-miR-134-5p, hsa-miR-135b-5p, hsa-miR-138-1-3p, hsa-miR-139-3p, hsa-miR-139-5p, hsa-miR-140-3p, hsa-miR-142-5p, hsa-miR-144-3p, hsa-miR-145-5p, hsa-miR-146a-5p, hsa-miR-146b-5p, hsa-miR-1470, hsa-miR-1471, hsa-miR-147a, hsa-miR-147b-3p, hsa-miR-148b-3p, hsa-miR-150-5p, hsa-miR-151a-5p, hsa-miR-1538, hsa-miR-155-5p, hsa-miR-16-5p, hsa-miR-17-5p, hsa-miR-181a-5p, hsa-miR-181c-5p,
hsa-miR-1827, hsa-miR-185-3p, hsa-miR-185-5p, hsa-miR-186-3p, hsa-miR-18a-3p, hsa-miR-18a-5p, hsa-miR-18b-5p, hsa-miR-1908-5p, hsa-miR-1909-3p, hsa-miR-190a-3p, hsa-miR-1910-3p, hsa-miR-1911-3p, hsa-miR-1913, hsa-miR-192-5p, hsa-miR-196a-5p, hsa-miR-196b-5p, hsa-miR-197-5p, hsa-miR-19a-3p, hsa-miR-19a-5p, hsa-miR-19b-1-5p, hsa-miR-19b-2-5p, hsa-miR-19b-3p, hsa-miR-200a-3p, hsa-miR-200a-5p, hsa-miR-200b-3p,
hsa-miR-200b-5p, hsa-miR-200c-3p, hsa-miR-202-3p, hsa-miR-202-5p, hsa-miR-204-5p, hsa-miR-20a-3p, hsa-miR-20a-5p, hsa-miR-20b-5p, hsa-miR-21-5p, hsa-miR-211-5p, hsa-miR-2110, hsa-miR-2113, hsa-miR-2116-3p, hsa-miR-214-3p, hsa-miR-215-5p, hsa-miR-216a-5p, hsa-miR-218-5p, hsa-miR-219b-3p, hsa-miR-221-3p, hsa-miR-221-5p, hsa-miR-222-3p, hsa-miR-223-3p, hsa-miR-223-5p, hsa-miR-224-3p, hsa-miR-2276-5p,
hsa-miR-2355-5p, hsa-miR-23a-3p, hsa-miR-23b-3p, hsa-miR-23b-5p, hsa-miR-24-3p, hsa-miR-25-5p, hsa-miR-2682-3p, hsa-miR-2682-5p, hsa-miR-26a-5p, hsa-miR-26b-5p, hsa-miR-27b-3p, hsa-miR-28-5p, hsa-miR-296-3p, hsa-miR-296-5p, hsa-miR-297, hsa-miR-299-5p, hsa-miR-29b-1-5p, hsa-miR-301a-3p, hsa-miR-301b-3p, hsa-miR-302b-3p, hsa-miR-302d-3p, hsa-miR-302f, hsa-miR-3065-5p, hsa-miR-3074-5p, hsa-miR-30a-3p,
hsa-miR-30a-5p, hsa-miR-30b-3p, hsa-miR-30b-5p, hsa-miR-30c-1-3p, hsa-miR-30c-2-3p, hsa-miR-30c-5p, hsa-miR-30d-5p, hsa-miR-30e-5p, hsa-miR-3117-5p, hsa-miR-3118, hsa-miR-3120-3p, hsa-miR-3121-5p, hsa-miR-3123, hsa-miR-3124-3p, hsa-miR-3126-5p, hsa-miR-3132, hsa-miR-3135b, hsa-miR-3139, hsa-miR-3144-5p, hsa-miR-3145-3p, hsa-miR-3150a-3p, hsa-miR-3150b-3p, hsa-miR-3151-5p, hsa-miR-3156-5p, hsa-miR-3157-5p,
hsa-miR-3159, hsa-miR-3160-3p, hsa-miR-3161, hsa-miR-3164, hsa-miR-3167, hsa-miR-3170, hsa-miR-3173-5p, hsa-miR-3175, hsa-miR-3176, hsa-miR-3178, hsa-miR-3179, hsa-miR-3180, hsa-miR-3180-3p, hsa-miR-3180-5p, hsa-miR-3184-3p, hsa-miR-3185, hsa-miR-3187-3p, hsa-miR-3187-5p, hsa-miR-3191-3p, hsa-miR-3191-5p, hsa-miR-3196, hsa-miR-3200-5p, hsa-miR-320a-3p, hsa-miR-324-3p, hsa-miR-324-5p,
hsa-miR-326, hsa-miR-329-3p, hsa-miR-330-5p, hsa-miR-331-3p, hsa-miR-331-5p, hsa-miR-335-3p, hsa-miR-335-5p, hsa-miR-338-3p, hsa-miR-339-5p, hsa-miR-33a-3p, hsa-miR-342-5p, hsa-miR-34a-5p, hsa-miR-34b-3p, hsa-miR-34b-5p, hsa-miR-34c-5p, hsa-miR-3529-5p, hsa-miR-3609, hsa-miR-361-3p, hsa-miR-3612, hsa-miR-3613-3p, hsa-miR-3614-5p, hsa-miR-3618, hsa-miR-362-3p, hsa-miR-3622b-5p, hsa-miR-363-3p,
hsa-miR-363-5p, hsa-miR-3646, hsa-miR-3662, hsa-miR-3663-3p, hsa-miR-3663-5p, hsa-miR-3664-3p, hsa-miR-3666, hsa-miR-3679-3p, hsa-miR-3680-3p, hsa-miR-3688-5p, hsa-miR-3689a-3p, hsa-miR-3689b-3p, hsa-miR-3689c, hsa-miR-3692-3p, hsa-miR-3692-5p, hsa-miR-370-3p, hsa-miR-372-3p, hsa-miR-373-3p, hsa-miR-374c-3p, hsa-miR-375-3p, hsa-miR-376c-3p, hsa-miR-377-3p, hsa-miR-378a-3p, hsa-miR-378j, hsa-miR-379-5p,
hsa-miR-382-5p, hsa-miR-383-3p, hsa-miR-3914, hsa-miR-3915, hsa-miR-3922-3p, hsa-miR-3925-5p, hsa-miR-3927-3p, hsa-miR-3928-3p, hsa-miR-3929, hsa-miR-3941, hsa-miR-3943, hsa-miR-3973, hsa-miR-3978, hsa-miR-409-3p, hsa-miR-410-3p, hsa-miR-412-3p, hsa-miR-421, hsa-miR-4251, hsa-miR-4252, hsa-miR-4253, hsa-miR-4257, hsa-miR-4259, hsa-miR-4261, hsa-miR-4266, hsa-miR-4269,
hsa-miR-4270, hsa-miR-4272, hsa-miR-4283, hsa-miR-4284, hsa-miR-4286, hsa-miR-4287, hsa-miR-4292, hsa-miR-4293, hsa-miR-4295, hsa-miR-4300, hsa-miR-4302, hsa-miR-4306, hsa-miR-431-5p, hsa-miR-4313, hsa-miR-4316, hsa-miR-432-5p, hsa-miR-4324, hsa-miR-4325, hsa-miR-4329, hsa-miR-4425, hsa-miR-4433a-3p, hsa-miR-4433b-3p, hsa-miR-4435, hsa-miR-4436a, hsa-miR-4436b-3p,
hsa-miR-4438, hsa-miR-4441, hsa-miR-4443, hsa-miR-4446-5p, hsa-miR-4447, hsa-miR-4450, hsa-miR-4451, hsa-miR-4458, hsa-miR-4465, hsa-miR-4466, hsa-miR-4469, hsa-miR-4472, hsa-miR-4478, hsa-miR-448, hsa-miR-4482-3p, hsa-miR-4486, hsa-miR-4489, hsa-miR-4493, hsa-miR-449a, hsa-miR-449b-5p, hsa-miR-449c-5p, hsa-miR-4500, hsa-miR-450a-2-3p, hsa-miR-450b-5p, hsa-miR-4510,
hsa-miR-4514, hsa-miR-4517, hsa-miR-4519, hsa-miR-451b, hsa-miR-452-5p, hsa-miR-4537, hsa-miR-454-3p, hsa-miR-455-3p, hsa-miR-455-5p, hsa-miR-4632-5p, hsa-miR-4639-3p, hsa-miR-4640-3p, hsa-miR-4640-5p, hsa-miR-4641, hsa-miR-4643, hsa-miR-4644, hsa-miR-4649-3p, hsa-miR-4650-3p, hsa-miR-4652-5p, hsa-miR-4655-5p, hsa-miR-4656, hsa-miR-4664-5p, hsa-miR-4667-3p, hsa-miR-4667-5p, hsa-miR-4668-5p,
hsa-miR-4676-3p, hsa-miR-4678, hsa-miR-4685-3p, hsa-miR-4687-3p, hsa-miR-4689, hsa-miR-4691-5p, hsa-miR-4692, hsa-miR-4694-3p, hsa-miR-4695-5p, hsa-miR-4698, hsa-miR-4700-5p, hsa-miR-4701-5p, hsa-miR-4709-5p, hsa-miR-4711-3p, hsa-miR-4713-5p, hsa-miR-4715-5p, hsa-miR-4716-3p, hsa-miR-4719, hsa-miR-4720-3p, hsa-miR-4722-3p, hsa-miR-4722-5p, hsa-miR-4723-5p, hsa-miR-4726-5p, hsa-miR-4728-3p, hsa-miR-4730,
hsa-miR-4732-5p, hsa-miR-4733-5p, hsa-miR-4735-3p, hsa-miR-4735-5p, hsa-miR-4736, hsa-miR-4739, hsa-miR-4740-5p, hsa-miR-4742-3p, hsa-miR-4742-5p, hsa-miR-4745-3p, hsa-miR-4746-3p, hsa-miR-4747-3p, hsa-miR-4747-5p, hsa-miR-4755-3p, hsa-miR-4755-5p, hsa-miR-4756-5p, hsa-miR-4757-5p, hsa-miR-4760-3p, hsa-miR-4761-5p, hsa-miR-4763-3p, hsa-miR-4764-5p, hsa-miR-4768-3p, hsa-miR-4773, hsa-miR-4778-3p, hsa-miR-4779,
hsa-miR-4781-3p, hsa-miR-4781-5p, hsa-miR-4782-5p, hsa-miR-4784, hsa-miR-4789-3p, hsa-miR-4793-3p, hsa-miR-4793-5p, hsa-miR-4796-3p, hsa-miR-4804-3p, hsa-miR-483-3p, hsa-miR-483-5p, hsa-miR-484, hsa-miR-485-5p, hsa-miR-486-3p, hsa-miR-488-3p, hsa-miR-491-5p, hsa-miR-495-3p, hsa-miR-499a-3p, hsa-miR-499b-5p, hsa-miR-5000-3p, hsa-miR-5002-3p, hsa-miR-5006-3p, hsa-miR-5008-5p, hsa-miR-500a-5p, hsa-miR-501-5p,
hsa-miR-5010-3p, hsa-miR-5011-5p, hsa-miR-505-3p, hsa-miR-507, hsa-miR-508-5p, hsa-miR-5088-3p, hsa-miR-5090, hsa-miR-510-5p, hsa-miR-512-5p, hsa-miR-513b-5p, hsa-miR-513c-5p, hsa-miR-514a-3p, hsa-miR-514b-3p, hsa-miR-514b-5p, hsa-miR-515-5p, hsa-miR-5188, hsa-miR-5189-5p, hsa-miR-518c-5p, hsa-miR-5196-3p, hsa-miR-5196-5p, hsa-miR-519a-3p, hsa-miR-519b-3p, hsa-miR-519c-3p, hsa-miR-519d-3p, hsa-miR-519d-5p,
hsa-miR-519e-5p, hsa-miR-520a-3p, hsa-miR-520g-3p, hsa-miR-520h, hsa-miR-522-3p, hsa-miR-526b-3p, hsa-miR-526b-5p, hsa-miR-532-3p, hsa-miR-544b, hsa-miR-545-3p, hsa-miR-548ae-3p, hsa-miR-548ah-3p, hsa-miR-548ah-5p, hsa-miR-548aj-3p, hsa-miR-548am-3p, hsa-miR-548aq-3p, hsa-miR-548az-5p, hsa-miR-548c-3p, hsa-miR-548j-3p, hsa-miR-548p, hsa-miR-548s, hsa-miR-548t-5p, hsa-miR-548u, hsa-miR-548x-3p, hsa-miR-551b-5p,
hsa-miR-555, hsa-miR-557, hsa-miR-5572, hsa-miR-5580-5p, hsa-miR-5587-5p, hsa-miR-5590-3p, hsa-miR-5591-5p, hsa-miR-567, hsa-miR-5688, hsa-miR-5693, hsa-miR-5694, hsa-miR-5695, hsa-miR-5697, hsa-miR-5698, hsa-miR-570-3p, hsa-miR-5700, hsa-miR-5706, hsa-miR-5739, hsa-miR-574-5p, hsa-miR-582-5p, hsa-miR-588, hsa-miR-589-3p, hsa-miR-589-5p, hsa-miR-590-5p, hsa-miR-591,
hsa-miR-593-3p, hsa-miR-593-5p, hsa-miR-595, hsa-miR-603, hsa-miR-606, hsa-miR-6079, hsa-miR-6081, hsa-miR-6090, hsa-miR-610, hsa-miR-612, hsa-miR-6126, hsa-miR-6127, hsa-miR-6128, hsa-miR-6129, hsa-miR-6130, hsa-miR-6131, hsa-miR-6133, hsa-miR-615-3p, hsa-miR-6165, hsa-miR-619-5p, hsa-miR-623, hsa-miR-627-3p, hsa-miR-630, hsa-miR-636, hsa-miR-642a-3p,
hsa-miR-642a-5p, hsa-miR-642b-3p, hsa-miR-6499-3p, hsa-miR-650, hsa-miR-6502-3p, hsa-miR-6504-3p, hsa-miR-6508-3p, hsa-miR-651-5p, hsa-miR-6511a-3p, hsa-miR-6511a-5p, hsa-miR-6511b-3p, hsa-miR-6512-3p, hsa-miR-6516-5p, hsa-miR-655-3p, hsa-miR-655-5p, hsa-miR-658, hsa-miR-661, hsa-miR-663a, hsa-miR-665, hsa-miR-671-5p, hsa-miR-6715b-5p, hsa-miR-6720-5p, hsa-miR-6721-5p, hsa-miR-6722-3p, hsa-miR-6724-5p,
hsa-miR-6726-5p, hsa-miR-6727-3p, hsa-miR-6731-5p, hsa-miR-6734-3p, hsa-miR-6735-5p, hsa-miR-6737-5p, hsa-miR-6740-5p, hsa-miR-6742-5p, hsa-miR-6744-3p, hsa-miR-6745, hsa-miR-6747-3p, hsa-miR-675-5p, hsa-miR-6752-3p, hsa-miR-6754-3p, hsa-miR-6754-5p, hsa-miR-6757-3p, hsa-miR-6758-3p, hsa-miR-6758-5p, hsa-miR-6760-5p, hsa-miR-6761-3p, hsa-miR-6763-5p, hsa-miR-6764-3p, hsa-miR-6770-5p, hsa-miR-6773-5p, hsa-miR-6775-3p,
hsa-miR-6775-5p, hsa-miR-6777-3p, hsa-miR-6778-3p, hsa-miR-6779-5p, hsa-miR-6780a-5p, hsa-miR-6781-3p, hsa-miR-6784-3p, hsa-miR-6786-3p, hsa-miR-6787-5p, hsa-miR-6788-5p, hsa-miR-6791-5p, hsa-miR-6792-3p, hsa-miR-6793-3p, hsa-miR-6794-5p, hsa-miR-6796-5p, hsa-miR-6799-3p, hsa-miR-6801-3p, hsa-miR-6802-3p, hsa-miR-6804-3p, hsa-miR-6806-5p, hsa-miR-6808-3p, hsa-miR-6808-5p, hsa-miR-6810-3p, hsa-miR-6810-5p, hsa-miR-6812-5p,
hsa-miR-6814-5p, hsa-miR-6816-5p, hsa-miR-6818-5p, hsa-miR-6819-5p, hsa-miR-6820-3p, hsa-miR-6820-5p, hsa-miR-6823-5p, hsa-miR-6824-3p, hsa-miR-6826-3p, hsa-miR-6827-5p, hsa-miR-6828-5p, hsa-miR-6831-5p, hsa-miR-6832-5p, hsa-miR-6834-5p, hsa-miR-6837-3p, hsa-miR-6839-5p, hsa-miR-6840-3p, hsa-miR-6843-3p, hsa-miR-6847-5p, hsa-miR-6848-3p, hsa-miR-6849-3p, hsa-miR-6850-5p, hsa-miR-6852-5p, hsa-miR-6855-5p, hsa-miR-6856-5p,
hsa-miR-6857-3p, hsa-miR-6857-5p, hsa-miR-6858-5p, hsa-miR-6860, hsa-miR-6862-3p, hsa-miR-6862-5p, hsa-miR-6864-5p, hsa-miR-6867-3p, hsa-miR-6867-5p, hsa-miR-6870-5p, hsa-miR-6875-5p, hsa-miR-6878-3p, hsa-miR-6879-5p, hsa-miR-6880-5p, hsa-miR-6881-5p, hsa-miR-6882-3p, hsa-miR-6884-5p, hsa-miR-6887-3p, hsa-miR-6892-3p, hsa-miR-6893-5p, hsa-miR-708-5p, hsa-miR-7108-3p, hsa-miR-7111-5p, hsa-miR-7113-3p, hsa-miR-7150,
hsa-miR-7151-3p, hsa-miR-7153-3p, hsa-miR-7153-5p, hsa-miR-7154-3p, hsa-miR-7155-3p, hsa-miR-7159-3p, hsa-miR-7159-5p, hsa-miR-7160-5p, hsa-miR-7161-5p, hsa-miR-7162-3p, hsa-miR-744-5p, hsa-miR-7515, hsa-miR-758-3p, hsa-miR-766-3p, hsa-miR-767-5p, hsa-miR-7703, hsa-miR-7843-5p, hsa-miR-7844-5p, hsa-miR-7847-3p, hsa-miR-7849-3p, hsa-miR-7974, hsa-miR-7977, hsa-miR-8064, hsa-miR-8073, hsa-miR-8085,
hsa-miR-8089, hsa-miR-8485, hsa-miR-873-5p, hsa-miR-874-5p, hsa-miR-875-3p, hsa-miR-876-5p, hsa-miR-877-5p, hsa-miR-885-3p, hsa-miR-887-5p, hsa-miR-891a-3p, hsa-miR-892c-3p, hsa-miR-9-5p, hsa-miR-920, hsa-miR-92a-1-5p, hsa-miR-92a-3p, hsa-miR-93-5p, hsa-miR-934, hsa-miR-935, hsa-miR-939-3p, hsa-miR-940, hsa-miR-943, hsa-miR-98-5p
